# TEAD2 (TEA domain transcription factor 2)

Organism: Homo sapiens
Source: ChEA3 tissue library, circulatory
Content: genes co-expressed with the factor in samples of this tissue

Co-expressed genes (300):
PARVB, SRRM3, MFNG, ECSCR, CBX2, TAL1, DIPK1B, MDFI, ZC4H2, MAP3K3, GRAP, CERK, HYAL2, RGS3, HIP1R, GNG11, GBGT1, GFOD2, KDM1A, GIMAP6, ATXN7L3B, FGD5, FAM124B, CLEC14A, CNRIP1,
RBM15B, APH1A, MMS19, ZFTA, SLC29A1, TMEM82, XXYLT1, PLCG1, TXNDC5, BCR, SHROOM2, NTAN1, TIPE1, FRAT2, TRAF7, RHOB, ICAM2, ZSCAN16, BTBD6, EIF2D, SIPA1, TLE1, GBA2, CYTH2, BMX,
HAUS4, EFNA2, PRXL2A, ERG, FRAT1, RPL7A, MAP4K2, ARAP3, RGL2, TAMALIN, MAP3K11, TIE1, INTS9, TBC1D16, BMP6, IPO11, PPP1R16B, ST6GAL1, FBLIM1, ACTR1A, PKIG, HHEX, PTTG1IP, SEPHS1, CDH5,
EPHB4, CTBP2, GRB10, MPST, TP53I3, PROCR, LYL1, QARS, SNCAIP, CD2BP2, NECAP2, ZNF521, ATXN7L3, RP11-864I4.1, PPM1F, CCNJL, KLHDC3, STK25, SLC45A3, GPR143, ARL6IP4, PECAM1, ZMYM3, ARMCX6, FBXL19,
MAGED2, FAM43A, NRG3, F11R, GTF3C2, SEMA6C, TOMM40L, FRMD4B, ZSCAN2, HTR1B, ARHGAP31, LIMD2, NT5DC2, TAOK2, BFAR, SPNS2, GNAI2, C1QTNF5, TSPAN15, UNC13B, PIM3, ACVRL1, MMRN2, DUSP23, ISL1,
AGAP3, FAR2, CDCA7L, RASIP1, DBN1, RFXANK, GIMAP8, E2F4, ZNF48, BCL6B, TLE2, C20orf204, PDCL3P5, THEM6, RPS9, IGF2BP1, NYNRIN, LRRC8A, EGLN2, ZCCHC3, SIRAL1, CASP6, S100A16, IPO9, VOPP1,
TP53, CARD11, HOXA9, SH3TC1, ESAM, VPS72, CABLES1, SETDB1, SEC24C, EHD4, DAPK1, RPS11, MAML3, EEF1G, ADAM15, CTNND1, JOSD1, RAB3D, RPS3A, TRIM47, PDGFB, TMEM88, MED20, TRIM65, MARCKSL1,
PLD2, LYPLA2, MFRP, EXOC3L1, C1orf115, SH2D3C, FLT4, DEAF1, SMARCC2, RFX5, SHROOM4, PRCP, PHB2, GPR161, FLNB, ZFYVE1, EPHB2, ZNF792, PHETA2, DDAH2, EFNA4, TCN2, CLCN4, ST6GALNAC3, FOCAD,
TSPAN6, CHTF8, HOXA10, MAT2B, SNCA, KCTD15, SHE, HOXA11, NUDT4B, NUDT4P2, MRPS27, ARVCF, TRPC4AP, PRICKLE1, NONO, ZBED1, DCHS1, CTDSP1, RPL29, ZFYVE19, EXOC6, CDYL2, EPS8L1, MYL6B, RHOJ,
NOS3, EFNB2, PRDX2, MUS81, NXN, N4BP3, WRNIP1, NUMA1, HOXA2, REPIN1, PRRG2, RAB15, KIF26A, LTAP1, CRIP2, RP11-506K19.1, ZNF74, TMEM109, TECPR1, IP6K1, GIMAP1, EDN1, LRIG3, ADD1, RHOC,
CAVIN2, AP2A2, PCDH1, ILF2, URM1, MYCL, PKN3, INPP5D, CLDN7, PRKCH, THSD1, ARRB1, ABI3, TMEM255B, RNF40, NSMCE4A, CCAR2, PGF, STX10, HNRNPC, ECE1, H2AC7, NRARP, NUP62, RHOBTB1,
NUDT14, NARF, NSD2, PRPSAP1, GTF2I, STMN1, INKA1, DDB2, ETNK2, TDRD10, ZDHHC13, ARSL, MAPK12, RPS7, PALMD, GLYCTK, F2R, KIAA1671, CD93, BMP4, GSTP1, EML3, CCNJ, FAM78A, MMRN1
